Compound: PD217077
Species: Homo sapiens
Database: Probes & Drugs

Targets (5):
- CA1 (carbonic anhydrase 1): biochemical pActivity 7.12
- CA14 (carbonic anhydrase 14): biochemical pActivity 8.02
- CA2 (carbonic anhydrase 2): biochemical pActivity 8.11
- CA7 (carbonic anhydrase 7): biochemical pActivity 8.04
- CA9 (carbonic anhydrase 9): biochemical pActivity 8.12
